Organism: Mus musculus
Source: Alliance of Genome Resources curated wild-type expression
Aspect: anatomical structure

Genes expressed here (40):
- Alx1 (ALX homeobox 1): (TS17, RNA in situ) PMID:11520673; (TS18, RNA in situ) PMID:11520673
- Alx3 (aristaless-like homeobox 3): (TS17, RNA in situ) PMID:11520673; (TS17, RNA in situ) PMID:41253813; 2 more
- Alx4 (aristaless-like homeobox 4): (TS17, RNA in situ) PMID:11520673; (TS18, RNA in situ) PMID:11520673
- Axin2 (axin 2): (TS17, knock-in reporter) PMID:32253237
- Bmp4 (bone morphogenetic protein 4): (TS19, RNA in situ) PMID:12694205
- Dach1 (dachshund family transcription factor 1): (TS17, immunohistochemistry) PMID:16024294
- Dkk1 (dickkopf WNT signaling pathway inhibitor 1): (TS19, RNA in situ) PMID:15615879; (TS18, RNA in situ) PMID:15615879; 2 more
- Dusp6 (dual specificity phosphatase 6): (TS17, RNA in situ) PMID:11960712
- Enpp2 (ectonucleotide pyrophosphatase/phosphodiesterase 2): (TS20, RNA in situ) PMID:10473125
- Erbb4 (erb-b2 receptor tyrosine kinase 4): (TS19, immunohistochemistry) PMID:9563567; (TS20, immunohistochemistry) PMID:9563567
- Eya1 (EYA transcriptional coactivator and phosphatase 1): (TS17, immunohistochemistry) PMID:16024294
- Fgfr1 (fibroblast growth factor receptor 1): (TS20, RNA in situ) PMID:1321062
- Fgfr2 (fibroblast growth factor receptor 2): (TS17, immunohistochemistry) PMID:19635589
- Flrt2 (fibronectin leucine rich transmembrane protein 2): (TS17, RNA in situ) PMID:41253813; (TS17, RNA in situ) PMID:19635589; 2 more
- Flrt3 (fibronectin leucine rich transmembrane protein 3): (TS19, RNA in situ) PMID:19635589
- Fras1 (Fraser extracellular matrix complex subunit 1): (TS19, RT-PCR) PMID:36495293
- Frem1 (Fras1 related extracellular matrix protein 1): (TS18, RNA in situ) PMID:36495293; (TS19, RNA in situ) PMID:36495293; 1 more
- Frem2 (Fras1 related extracellular matrix protein 2): (TS19, RT-PCR) PMID:36495293
- Gata2 (GATA binding protein 2): (TS17, RNA in situ) PMID:41253813
- Gata3 (GATA binding protein 3): (TS18, RNA in situ) PMID:34272563
- Gli1 (GLI-Kruppel family member GLI1): (TS18, RNA in situ) PMID:36495293; (TS19, RNA in situ) PMID:36495293
- Lef1 (lymphoid enhancer binding factor 1): (TS19, RNA in situ) PMID:8223271
- Leo1 (Leo1, Paf1/RNA polymerase II complex component): (TS17, RNA in situ) PMID:31940751
- Mid1 (midline 1): (TS17, RNA in situ) PMID:26788540
- Mid2 (midline 2): (TS17, RNA in situ) PMID:26788540
- Mki67 (antigen identified by monoclonal antibody Ki 67): (TS17, immunohistochemistry) PMID:32253237
- Msx1 (msh homeobox 1): (TS18, RNA in situ) PMID:9106164; (TS18, RNA in situ) PMID:1680043; 3 more
- Msx2 (msh homeobox 2): (TS18, RNA in situ) PMID:1358591
- Prrx1 (paired related homeobox 1): (TS17, RNA in situ) PMID:11520673
- Prrx2 (paired related homeobox 2): (TS17, RNA in situ) PMID:11520673
- Ptch1 (patched 1): (TS16, RNA in situ) PMID:33634122
- Satb2 (special AT-rich sequence binding protein 2): (TS19, RNA in situ) PMID:21089028; (TS17, RNA in situ) PMID:21089028
- Shox2 (SHOX homeobox 2): (TS18, RNA in situ) PMID:11520673; (TS17, RNA in situ) PMID:11520673
- Six2 (sine oculis-related homeobox 2): (TS19, immunohistochemistry) PMID:18570229
- Tbx22 (T-box 22): (TS17, RNA in situ) PMID:20845426
- Tcf7 (transcription factor 7, T cell specific): (TS19, RNA in situ) PMID:8223271
- Tfap2a (transcription factor AP-2, alpha): (TS17, RNA in situ) PMID:17984226
- Tfap2b (transcription factor AP-2 beta): (TS17, RNA in situ) PMID:41253813; (TS19, RNA in situ) PMID:41253813
- Tmem26 (transmembrane protein 26): (TS19, RNA in situ) PMID:21980401
- Vegfd (vascular endothelial growth factor D): (TS17, RNA in situ) PMID:9622638

Structure: medial-nasal process mesenchyme
Identifier: EMAPA:16810
Parent terms: part of medial-nasal process; part of nasal process mesenchyme
